TNFRSF8 (Homo sapiens): relations recorded in MSigDB transcription factor motif sets

TNFRSF8 has its expression controlled by BPTF; DBP; HOXA9; MECOM; MEIS1; RREB1.